# tiludronic acid

Organism: Homo sapiens
Source: DrugCentral

Targets (5):
- MMP14 (matrix metallopeptidase 14): pIC50 4.52; enzyme
- PTPN1 (protein tyrosine phosphatase non-receptor type 1): enzyme
- MMP2 (matrix metallopeptidase 2): pIC50 5.14; enzyme
- TCIRG1 (T cell immune regulator 1, ATPase H+ transporting V0 subunit a3): enzyme
- MMP8 (matrix metallopeptidase 8): pIC50 4.49; enzyme
